Organism: Homo sapiens
Source: Enrichr library Elsevier Pathway Collection
Set type: genes taking part in a curated pathway
Resource: http://www.transgene.ru/disease-pathways/

Genes (34):
- RB1CC1 (RB1 inducible coiled-coil 1)
- MDM2 (MDM2 proto-oncogene)
- NFKBIA (NFKB inhibitor alpha)
- WEE1 (WEE1 G2 checkpoint kinase)
- ATF4 (activating transcription factor 4)
- RPTOR (regulatory associated protein of MTOR complex 1)
- BTRC (beta-transducin repeat containing E3 ubiquitin protein ligase)
- CUL1 (cullin 1)
- FBXO5 (F-box protein 5)
- CTNNB1 (catenin beta 1)
- CDC25B (cell division cycle 25B)
- AURKB (aurora kinase B)
- DEPTOR (DEP domain containing MTOR interacting protein)
- FOXM1 (forkhead box M1)
- AURKA (aurora kinase A)
- ULK1 (unc-51 like autophagy activating kinase 1)
- CDC20 (cell division cycle 20)
- TP53 (tumor protein p53)
- CHEK1 (checkpoint kinase 1)
- PER2 (period circadian regulator 2)
- REST (RE1 silencing transcription factor)
- ATG13 (autophagy related 13)
- NFKB1 (nuclear factor kappa B subunit 1)
- CCNB2 (cyclin B2)
- RBX1 (ring-box 1)
- RB1 (RB transcriptional corepressor 1)
- MTOR (mechanistic target of rapamycin kinase)
- CDC25A (cell division cycle 25A)
- CCNB1 (cyclin B1)
- DDIT3 (DNA damage inducible transcript 3)
- SKP1 (S-phase kinase associated protein 1)
- CDK1 (cyclin dependent kinase 1)
- CLSPN (claspin)
- PER1 (period circadian regulator 1)

Set: SCF/BTRC Complex
